Organism: Homo sapiens
Source: KEA3, PhosphoNetworks.rawKSI library
Content: substrates found on protein microarrays (PhosphoNetworks)

Substrates (70):
- NOC2L (NOC2 like nucleolar associated transcriptional repressor)
- UBXN1 (UBX domain protein 1)
- SARS1 (seryl-tRNA synthetase 1)
- MRPL44 (mitochondrial ribosomal protein L44)
- EEF1B2 (eukaryotic translation elongation factor 1 beta 2)
- NMRAL1 (NmrA like redox sensor 1)
- NDUFB2 (NADH:ubiquinone oxidoreductase subunit B2)
- PPIE (peptidylprolyl isomerase E)
- EIF2B5 (eukaryotic translation initiation factor 2B subunit epsilon)
- DNAJB2 (DnaJ heat shock protein family (Hsp40) member B2)
- TRIP10 (thyroid hormone receptor interactor 10)
- PAGE4 (PAGE family member 4)
- RBM46 (RNA binding motif protein 46)
- MYRF (myelin regulatory factor)
- XRCC4 (X-ray repair cross complementing 4)
- FIP1L1 (factor interacting with PAPOLA and CPSF1)
- HCLS1 (hematopoietic cell-specific Lyn substrate 1)
- CSDE1 (cold shock domain containing E1)
- TCEAL6 (transcription elongation factor A like 6)
- KCNIP2 (potassium voltage-gated channel interacting protein 2)
- BFAR (bifunctional apoptosis regulator)
- GPBP1L1 (GC-rich promoter binding protein 1 like 1)
- ANKS1A (ankyrin repeat and sterile alpha motif domain containing 1A)
- TBC1D10B (TBC1 domain family member 10B)
- SNUPN (snurportin 1)
- UBE2L3 (ubiquitin conjugating enzyme E2 L3)
- EIF4B (eukaryotic translation initiation factor 4B)
- HPCA (hippocalcin)
- TRIM28 (tripartite motif containing 28)
- ZNF280D (zinc finger protein 280D)
- RXRG (retinoid X receptor gamma)
- RBM17 (RNA binding motif protein 17)
- TFPT (TCF3 fusion partner)
- NFATC4 (nuclear factor of activated T cells 4)
- LIG1 (DNA ligase 1)
- KHDC4 (KH domain containing 4, pre-mRNA splicing factor)
- SRA1 (steroid receptor RNA activator 1)
- EXOSC7 (exosome component 7)
- R3HDM2 (R3H domain containing 2)
- LZTFL1 (leucine zipper transcription factor like 1)
- MAGEB6 (MAGE family member B6)
- MDM4 (MDM4 regulator of p53)
- CHEK2 (checkpoint kinase 2)
- EIF4H (eukaryotic translation initiation factor 4H)
- MTA1 (metastasis associated 1)
- CTTN (cortactin)
- CSRP3 (cysteine and glycine rich protein 3)
- CHGB (chromogranin B)
- ZC3H7A (zinc finger CCCH-type containing 7A)
- SMC3 (structural maintenance of chromosomes 3)
- EIF4A3 (eukaryotic translation initiation factor 4A3)
- ZNF221 (zinc finger protein 221)
- CBFA2T3 (CBFA2/RUNX1 partner transcriptional co-repressor 3)
- PQBP1 (polyglutamine binding protein 1)
- HOXA1 (homeobox A1)
- TRIM24 (tripartite motif containing 24)
- ATF6 (activating transcription factor 6)
- METTL3 (methyltransferase 3, N6-adenosine-methyltransferase complex catalytic subunit)
- CCDC40 (coiled-coil domain 40 molecular ruler complex subunit)
- AGFG2 (ArfGAP with FG repeats 2)
- TBX20 (T-box transcription factor 20)
- SSBP4 (single stranded DNA binding protein 4)
- SFMBT1 (Scm like with four mbt domains 1)
- TGFB1I1 (transforming growth factor beta 1 induced transcript 1)
- CIAO1 (cytosolic iron-sulfur assembly component 1)
- ZHX1 (zinc fingers and homeoboxes 1)
- CSRP1 (cysteine and glycine rich protein 1)
- SRRM3 (serine/arginine repetitive matrix 3)
- XPA (XPA, DNA damage recognition and repair factor)
- ZYX (zyxin)

Kinase: PRKCA (protein kinase C alpha)
